# N-acetyltransferase activity

Organism: Candida tropicalis MYA-3404
Source: Gene Ontology annotations
Aspect: molecular function
Evidence codes: IEA electronic annotation

Catalysis of the transfer of an acetyl group to a nitrogen atom on the acceptor molecule.

Genes annotated directly: enables, IEA (15):
CTRG_00213, CTRG_00604, CTRG_00672, CTRG_03721, CTRG_03843, CTRG_04220, CTRG_05814, ELP3, GCN5, GNA1, HPA2, NAT4, NAT5, NGS1, SPT10

Further genes annotated to more specific terms (8):
- ADA2 (chromatin-binding transcription regulator)
- CTRG_02815 (deubiquitination module subunit)
- ESA1 (NuA4 histone acetyltransferase complex catalytic subunit)
- HAT1 (histone acetyltransferase catalytic subunit)
- HAT2 (Hat2p)
- NGG1 (histone acetyltransferase)
- RTT109 (H3 histone acetyltransferase)
- SAS2 (Sas2p)

Identifier: GO:0008080
Parent terms: is a acetyltransferase activity
Child terms with annotated genes: glucosamine 6-phosphate N-acetyltransferase activity (1); protein N-acetyltransferase activity (10)
